# Rectal Neoplasms

Organism: Homo sapiens
Source: Enrichr library DisGeNET
Set type: genes associated with a disease
Resource: https://www.disgenet.org

Genes (71):
MTRR, NRAS, GSTT1, VEGFA, PMS1, F3, MUC2, XRCC2, AHSG, MKI67, MSH6, TP53, TCF7L2, MCC, REG1A, PDGFRB, CYP2E1, MSH2, CEACAM5, TGFBR2, CXCL8, MTHFR, FLT1, CRP, CXCL12,
GSTM1, MMP7, PIK3CA, CD44, BCL2, CDKN1B, CCN4, NFKB1, TYMS, PMS2, MAP2K7, TRIM21, ESR2, EPCAM, ERCC1, PTGS2, NAT2, FAN1, CA9, KRAS, CIITA, MIR137, XRCC1, ETV4, IL23R,
MSI1, HMGCS2, PER3, BIRC5, CDX2, IGH, GSTP1, APC, HRAS, BRAF, EGFR, CDKN1C, MLH1, PPARD, PPARG, CASP3, TNF, CALR, MLH3, CDH1, VDR
